Organism: Homo sapiens
Source: Harmonizome dataset GO Biological Process Annotations 2015
Set type: biological process

Genes (59):
ADSL, LDHC, SLC25A13, TCIRG1, ATP5F1D, PKLR, HPRT1, AK3, ATP5F1C, GMPS, ATP6V0A4, TGFB1, MT-ATP6, ATP5PO, ATIC, AMPD2, ATP5PB, AK9, ATP5MG, AK1, PAICS, ATP5MC1, PFAS, MT-ATP8, ATP6V0A2,
ATP5PD, IMPDH2, ALDOA, ADA, STOML2, AMPD3, PRKAG2, ATP5ME, SURF1, CHCHD10, APRT, PPAT, ATP5MF, ADSS2, PRTFDC1, PRPS2, AMPD1, DMAC2L, ATP5MC2, VPS9D1, ATP6V0A1, ATP5PF, ATP5F1E, AK2, IMPDH1,
NIPSNAP2, AK5, ATP5MC3, GART, ATP5F1A, ATP5F1B, ATP5MGL, ADSS1, ADK

Set: purine nucleoside monophosphate biosynthetic process
The chemical reactions and pathways resulting in the formation of purine nucleoside monophosphate, a compound consisting of a purine base linked to a ribose or deoxyribose sugar esterified with phosphate on the sugar. (Gene Ontology, GO_0009127)
Link: http://amigo.geneontology.org/amigo/term/GO:0009127
